Organism: Bos taurus
Source: Gene Ontology annotations
Aspect: biological process
Evidence codes: IBA biological aspect of ancestor; IEA electronic annotation

Genes annotated directly (2):
- B3GNT7 (UDP-GlcNAc:betaGal beta-1,3-N-acetylglucosaminyltransferase 7): involved in, IBA; IEA
- B4GALT4 (beta-1,4-galactosyltransferase 4): involved in, IEA

GO term: keratan sulfate proteoglycan biosynthetic process
The chemical reactions and pathways resulting in the formation of keratan sulfate proteoglycans, which consist of a core protein linked to a keratan sulfate glycosaminoglycan. The keratan sulfate chain is composed of the repeating disaccharide unit beta-(1,4)-N-acetyl-D-glucosamine-beta-(1,3)-galactose, both of which can be sulfated. Keratan sulfate chains can be covalently linked either to an asparagine residue (N-linked) of the core protein via a high mannose oligasacccharide linker or to serine/threonine residues (O-linked) of the core protein via a core 2 type-linker.
Identifier: GO:0018146
Synonyms: keratan sulfate anabolism; keratan sulfate biosynthesis; keratan sulfate formation; keratan sulfate synthesis; keratan sulphate biosynthesis; keratan sulphate biosynthetic process
Parent terms: is a proteoglycan biosynthetic process; is a keratan sulfate proteoglycan metabolic process
